Organism: Mus musculus
Source: Alliance of Genome Resources disease annotations
Evidence codes: IEA electronic annotation

Associated genes (1):
- Nr2f2 (nuclear receptor subfamily 2, group F, member 2): implicated via orthology, IEA based on NR2F2 (Hsa)

Disease: 46,XX sex reversal 5
A 46,XX sex reversal that is characterized by genital virilization in 46,XX individuals, associated with congenital heart disease and variable somatic anomalies including blepharophimosis-ptosis-epicanthus inversus syndrome and congenital diaphragmatic hernia and that has material basis in heterozygous mutation in the NR2F2 gene on chromosome 15q26.
Identifier: DOID:0080943
Synonyms: SRXX5
Parent terms: is a autosomal dominant disease; is a 46,XX sex reversal
